intestinal type G enteroendocrine cell differentiation
Rattus norvegicus, Gene Ontology annotations

The process in which relatively unspecialized cells acquire specialized structural and/or functional features of an intestinal type G enteroendocrine cell. Intestinal type G enteroendocrine cells are found in the stomach and duodenum and are responsible for the secretion of gastrin and enkephalin.

Identifier: GO:7770021
Parent terms: is a enteroendocrine cell differentiation; is a neuroendocrine cell differentiation
Aspect: biological process
Evidence codes: IEA electronic annotation; ISO sequence orthology; ISS sequence or structural similarity

Genes annotated directly (1):
- Arx (aristaless related homeobox): involved in, ISS; IEA; ISO
